# RASA4

Organism: Homo sapiens
Source: miEAA, miRTarBase mature

microRNAs (55):
hsa-miR-1273h-5p, hsa-miR-149-3p, hsa-miR-1827, hsa-miR-1910-3p, hsa-miR-218-5p, hsa-miR-219b-3p, hsa-miR-2467-3p, hsa-miR-2909, hsa-miR-302f, hsa-miR-30b-3p, hsa-miR-31-5p, hsa-miR-3123, hsa-miR-3162-5p, hsa-miR-3192-5p, hsa-miR-330-3p, hsa-miR-3612, hsa-miR-3689a-3p, hsa-miR-3689b-3p, hsa-miR-3689c, hsa-miR-377-5p, hsa-miR-3929, hsa-miR-4257, hsa-miR-4314, hsa-miR-4478, hsa-miR-455-3p,
hsa-miR-4649-3p, hsa-miR-4667-5p, hsa-miR-4700-5p, hsa-miR-4728-5p, hsa-miR-4775, hsa-miR-483-3p, hsa-miR-485-5p, hsa-miR-490-3p, hsa-miR-5193, hsa-miR-590-3p, hsa-miR-6086, hsa-miR-637, hsa-miR-6499-3p, hsa-miR-650, hsa-miR-6511a-5p, hsa-miR-6516-5p, hsa-miR-660-3p, hsa-miR-665, hsa-miR-6771-5p, hsa-miR-6779-5p, hsa-miR-6780a-5p, hsa-miR-6785-5p, hsa-miR-6799-5p, hsa-miR-6883-5p, hsa-miR-6884-5p,
hsa-miR-7106-5p, hsa-miR-7155-5p, hsa-miR-7160-5p, hsa-miR-7851-3p, hsa-miR-8089
